# CLASP2

Organism: Homo sapiens
Source: miEAA, NPInter mature

microRNAs (143):
hsa-miR-548w, hsa-miR-378c, hsa-miR-3138, hsa-miR-378i, hsa-miR-380-3p, hsa-miR-942-5p, hsa-miR-2113, hsa-miR-4275, hsa-miR-129-5p, hsa-miR-575, hsa-miR-144-3p, hsa-miR-1272, hsa-miR-6088, hsa-miR-30e-3p, hsa-miR-548l, hsa-miR-767-3p, hsa-miR-335-3p, hsa-miR-579-3p, hsa-miR-600, hsa-miR-3163, hsa-miR-498-5p, hsa-miR-1253, hsa-miR-129-2-3p, hsa-miR-764, hsa-miR-429,
hsa-miR-802, hsa-miR-548a-5p, hsa-miR-425-5p, hsa-miR-4465, hsa-miR-664a-3p, hsa-miR-181b-3p, hsa-miR-561-3p, hsa-miR-548a-3p, hsa-miR-16-2-3p, hsa-miR-599, hsa-miR-1185-5p, hsa-miR-5688, hsa-miR-548e-3p, hsa-miR-26b-3p, hsa-miR-205-3p, hsa-miR-137-3p, hsa-miR-3164, hsa-miR-378d, hsa-miR-655-3p, hsa-miR-10a-3p, hsa-miR-216a-3p, hsa-miR-543, hsa-miR-200c-3p, hsa-miR-378a-5p, hsa-miR-1257,
hsa-miR-132-3p, hsa-miR-3129-5p, hsa-miR-548d-3p, hsa-miR-378e, hsa-miR-4328, hsa-miR-2054, hsa-miR-30d-3p, hsa-miR-548k, hsa-miR-128-3p, hsa-miR-32-3p, hsa-miR-2053, hsa-miR-217-5p, hsa-miR-1206, hsa-miR-520f-3p, hsa-miR-1909-3p, hsa-miR-378b, hsa-miR-222-3p, hsa-miR-559, hsa-miR-509-3p, hsa-miR-1305, hsa-miR-592, hsa-miR-143-3p, hsa-miR-26a-2-3p, hsa-miR-183-3p, hsa-miR-374b-3p,
hsa-miR-10b-3p, hsa-miR-548h-5p, hsa-miR-4251, hsa-miR-371a-3p, hsa-miR-4500, hsa-miR-548n, hsa-miR-593-3p, hsa-miR-409-3p, hsa-miR-4458, hsa-miR-96-3p, hsa-miR-548j-5p, hsa-miR-548f-3p, hsa-miR-4770, hsa-miR-1322, hsa-miR-526b-3p, hsa-miR-4262, hsa-miR-203a-3p, hsa-miR-411-3p, hsa-miR-139-3p, hsa-miR-378f, hsa-miR-126-3p, hsa-miR-625-3p, hsa-miR-520d-3p, hsa-miR-30a-3p, hsa-miR-586,
hsa-miR-98-5p, hsa-miR-1197, hsa-miR-1468-5p, hsa-miR-200b-3p, hsa-miR-548b-3p, hsa-miR-375-3p, hsa-miR-138-2-3p, hsa-miR-521, hsa-miR-3144-3p, hsa-miR-212-3p, hsa-miR-374a-3p, hsa-miR-145-3p, hsa-miR-524-3p, hsa-miR-548x-3p, hsa-miR-221-3p, hsa-miR-103a-2-5p, hsa-miR-1202, hsa-miR-550a-5p, hsa-miR-3123, hsa-miR-369-3p, hsa-miR-3145-3p, hsa-miR-509-3-5p, hsa-miR-495-3p, hsa-miR-1297, hsa-miR-218-1-3p,
hsa-miR-580-3p, hsa-miR-378h, hsa-miR-587, hsa-miR-199a-3p, hsa-miR-223-3p, hsa-miR-548c-3p, hsa-miR-1271-5p, hsa-miR-422a, hsa-miR-199b-3p, hsa-miR-493-3p, hsa-miR-646, hsa-miR-33a-3p, hsa-miR-548i, hsa-miR-582-3p, hsa-miR-936, hsa-miR-101-3p, hsa-miR-3065-3p, hsa-miR-4263
